PMC4618350-pgen.1005610.s009.xlsx-2-DEGs DOWN-gene
Homo sapiens, Enrichr library Rummagene signatures

Study: PMC4618350
Set type: gene sets mined from supplementary tables of open-access papers
Resource: https://rummagene.com/

Labelled down (132):
ACAT1, ALDH1L2, ALDH2, ALDH6A1, AMZ2, APEH, APRT, ASNS, ASPNAT, ASS1, ATP2B4, ATP5MC3, BTBD2, CALM1, CAPN1, CBS, CCBE1, CCDC106, CCDC80, CDON, CELF2, CHID1, CPT1A, CTSL, CTSV,
CYC1, CYFIP2, DDIT4, DDX6, DECR1, DHRS3, DMD, DOCK11, DOCK4, EFNB3, EHBP1L1, EIF4EBP1, EPHA3, FAM117B, FAT4, FGFR4, FREM2, FZD8, GALK1, GALNT12, GAMT, GAS1, GATA6, GFRA1, GPX1,
GRAMD4, GRB14, HMGCS1, HMGN2, IDH2, IFITM2, IFITM3, IGFBP5, IMPDH2, IQGAP2, IRF2BPL, ISYNA1, KIF1A, LIMCH1, LNPEP, LONP1, LRATD2, MDK, MMP17, MN1, MRPL16, MRPL28, NAA10, NADK2, NDNF,
NDUFB10, NDUFB8, NIPSNAP2, NOTCH3, NRCAM, NRP1, NT5DC2, OBSL1, OGDHL, PACSIN3, PAQR8, PCCB, PCDH9, PCK2, PCYOX1L, PDGFA, PLGRKT, POLR2G, PRDM16, PRDX2, PRRX2, PRXL2B, PTCH1, PTP4A3, PTPRS,
PYGL, RAPGEF5, RASL11A, RDH10, RGS16, RSPO2, RUVBL2, SEC61B, SEMA3D, SHISA2, SLC16A2, SLC25A1, SLC43A1, SLFN11, SLFN13, SOX9, SPATA20, SSH3, STMN3, SUCLG2, SULT1A1, SULT1A2, SULT1A3, SULT1A4, TLE3,
TUBA1A, UBB, UROS, VCAN, VIPR1, WNT11, ZC3H4
